Organism: Homo sapiens
Source: Harmonizome dataset Pathway Commons Protein-Protein Interactions
Set type: interacting protein
Association: protein-protein associations from low-throughput or high-throughput protein-protein interaction data
Measurement: association by data aggregation

Genes (294):
IL5, AKT1S1, KITLG, RHOA, TTC3, FRS2, RASA2, RASA1, B2M, MAP3K5, NAMPT, FOXO1, SOS1, SNX27, ANKRD2, STAT4, IL3RA, APP, NRG1, MLST8, CNTRL, CD247, LAT, USP8, LNPEP,
XIAP, SETDB1, CUX1, BAD, IL2RB, FGF3, PIK3C3, MAPKAP1, PHLPP1, INS, BIRC5, CASP3, SPRR2A, PPP2R1B, SORBS2, DAB2IP, TCL1A, LRRK2, IGLC2, PIK3R3, STAT2, MYO5A, GAPDH, PIK3R4, PPP2R5C,
CASP9, KLRD1, JAK2, CD3G, PPP2CB, MAP3K1, KHSRP, CSF2, ABCG8, FOXO3, EGF, FGF19, RALGAPA2, CBY1, PIK3C2A, FGF8, HTRA2, TRIB3, FGF20, SHC2, GNB3, VAV1, TSC1, CHUK, PLCG2,
HSP90AB1, IKBKB, CD28, EZR, NOS3, PLCG1, GAB2, RALGAPB, KLB, PTPN6, FYN, PPP2R5B, FGF18, PPP2R5D, EDC3, NRF1, LCP2, PRKDC, ERBB4, STAT3, ERBB3, PTEN, FGFR3, FGF1, FCGR1A,
CTNNB1, SRC, TYROBP, ZMYM2, NR4A1, PIK3CD, CDKN1B, NRG2, STAT5B, GNG3, RAB3D, PIK3CA, NHERF1, HRAS, IGHG2, PIP5K1A, GSK3A, FGF10, KLRK1, GNG12, GNB2, FGF4, FGF5, PDPK1, IGKC,
MDM2, IGKV1-5, LRRFIP1, GNG11, PIK3C2B, GNGT1, GNG10, SHC3, FGF2, FGFR1OP2, TREM2, KLRC2, GRB14, CEP43, STEAP4, FOXO4, PDGFB, PPP2R5E, SOS2, HBEGF, CSF2RA, MTOR, TLR9, HTT, DOK1,
PPP2R5A, SH2D2A, HSP90AA1, PIK3CG, POFUT1, NRAS, PIP5K1C, PRKCZ, GNB5, GAB1, THEM4, GRAP, NRG3, EFNA1, UBC, FLNC, INSR, IL2, FGFR2, AXL, TSC2, PHLPP2, IL5RA, STAT1, FGF9,
MDM4, RASA4, KRAS, PIK3CB, APPL1, NHERF2, CSF2RB, EGFR, PPP2R1A, APOB, NRG4, PDGFRB, FGF7, CDKN1A, APOA1, GAB3, PIK3R1, TCL1B, GNG7, MAP3K8, IGLC3, IGHG1, GNGT2, MTCP1, RAF1,
FGF23, JAK3, CD80, STAT6, DEPTOR, PNPLA3, H3C2, RACGAP1, TRIM24, FGFR1, FGF22, POLR1B, RICTOR, MYO18A, GNG13, FSHR, ESR1, FCGR2A, KIT, GNG4, FGF17, IL2RA, CHEK1, LCK, VIM,
LAT2, SKI, SLC2A4, CD86, CD19, RHOC, BCR, KL, RASA4B, IL3, BTC, TRAT1, FGF16, GRK5, EREG, SYK, PDGFA, HLA-E, PDGFRA, FCGR3A, CREB1, GRAP2, IRS2, STAT5A, GNB1,
ERBB2, FGFR4, PPP2CA, IRS1, RASAL2, RPTOR, IGLC6, IGHG3, IGLC1, JAK1, SH3RF1, CCL14, PDE3B, GNG5, FGF6, RHOB, PIK3R5, RPS6KB2, GRB2, PIK3R2, PTPN11, CCNA2, TMED2, ARRB2, VEGFA,
AKT1, PIK3AP1, PIP5K1B, CDC37, IGHG4, IL2RG, TBC1D4, SHC1, IGKV4-1, EPHA2, PIK3R6, GSK3B, NF1, GNB4, CPSF6, PELP1, GNG2, KDR, GNG8

Gene set: AKT2
v-akt murine thymoma viral oncogene homolog 2. This gene is a putative oncogene encoding a protein belonging to a subfamily of serine/threonine kinases containing SH2-like (Src homology 2-like) domains. The gene was shown to be amplified and overexpressed in 2 of 8 ovarian carcinoma cell lines and 2 of 15 primary ovarian tumors. Overexpression contributes to the malignant phenotype of a subset of human ductal pancreatic cancers. The encoded protein is a general protein kinase capable of phophorylating several known proteins. [provided by RefSeq, Jul 2008] (NCBI Entrez Gene Database, 208)
Link: http://www.ncbi.nlm.nih.gov/gene/208
